Organism: Mus musculus
Source: MSigDB 2026.2.Mm, GO cellular component

Members (14):
- Alkbh8 (alkB homolog 8, tRNA methyltransferase)
- Bud23 (BUD23, rRNA methyltransferase and ribosome maturation factor)
- Hsd17b10 (hydroxysteroid (17-beta) dehydrogenase 10)
- Mettl1 (methyltransferase 1, tRNA methylguanosine)
- Mettl6 (methyltransferase 6, methylcytidine)
- Sars1 (seryl-tRNA synthetase 1)
- Thumpd2 (THUMP domain containing 2)
- Thumpd3 (THUMP domain containing 3)
- Trmt10c (tRNA methyltransferase 10C, mitochondrial RNase P subunit)
- Trmt11 (tRNA methyltransferase 11)
- Trmt112 (tRNA methyltransferase 11-2)
- Trmt6 (tRNA methyltransferase 6)
- Trmt61a (tRNA methyltransferase 61A)
- Wdr4 (WD repeat domain 4)

Set: GOCC_TRNA_METHYLTRANSFERASE_COMPLEX
tRNA methyltransferase complex
Exact source: GO:0043527
